Organism: Homo sapiens
Source: Harmonizome dataset GeneSigDB Published Gene Signatures
Set type: PubMedID
Association: gene-PubMedID associations by PubMedID of publication reporting gene signature
Measurement: association by data aggregation

Genes (25):
- ARID3A (AT-rich interaction domain 3A)
- CD7 (CD7 molecule)
- CDK5 (cyclin dependent kinase 5)
- CHERP (calcium homeostasis endoplasmic reticulum protein)
- CUL7 (cullin 7)
- GUK1 (guanylate kinase 1)
- HAS3 (hyaluronan synthase 3)
- HTR1B (5-hydroxytryptamine receptor 1B)
- IL1B (interleukin 1 beta)
- KDELR1 (KDEL endoplasmic reticulum protein retention receptor 1)
- KLF1 (KLF transcription factor 1)
- LCP2 (lymphocyte cytosolic protein 2)
- MT2A (metallothionein 2A)
- NPC2 (NPC intracellular cholesterol transporter 2)
- PIM1 (Pim-1 proto-oncogene, serine/threonine kinase)
- PIM2 (Pim-2 proto-oncogene, serine/threonine kinase)
- PPP2CA (protein phosphatase 2 catalytic subunit alpha)
- PSMD4 (proteasome 26S subunit ubiquitin receptor, non-ATPase 4)
- RNF4 (ring finger protein 4)
- RPA1 (replication protein A1)
- SLC20A1 (solute carrier family 20 member 1)
- TGM2 (transglutaminase 2)
- TNFRSF1A (TNF receptor superfamily member 1A)
- TXNIP (thioredoxin interacting protein)
- USF2 (upstream transcription factor 2, c-fos interacting)

Set: 11694447-Figure4a
Study: PMID:11694447
Link: http://genesigdb.org/genesigdb/signaturedetail.jsp?signatureId=11694447-Figure4a
